TG(16:0/18:3(9Z,12Z,15Z)/18:3(6Z,9Z,12Z))
Homo sapiens, Harmonizome dataset HMDB Metabolites of Enzymes

Link: http://www.hmdb.ca/metabolites/HMDB44487
Set type: metabolite
Association: protein-metabolite associations by manual literature curation
Measurement: association by literature curation

Genes (34):
- MGLL (monoglyceride lipase)
- CES1 (carboxylesterase 1)
- LIPC (lipase C, hepatic type)
- LPL (lipoprotein lipase)
- CETP (cholesteryl ester transfer protein)
- CPT2 (carnitine palmitoyltransferase 2)
- LIPG (lipase G, endothelial type)
- MTTP (microsomal triglyceride transfer protein)
- LIPE (lipase E, hormone sensitive type)
- CEL (carboxyl ester lipase)
- P4HB (prolyl 4-hydroxylase subunit beta)
- PNLIPRP1 (pancreatic lipase related protein 1)
- PNLIPRP2 (pancreatic lipase related protein 2 (gene/pseudogene))
- PNPLA3 (patatin like domain 3, 1-acylglycerol-3-phosphate O-acyltransferase)
- PNPLA4 (patatin like domain 4, phospholipase and triacylglycerol lipase)
- MOGAT2 (monoacylglycerol O-acyltransferase 2)
- DGAT1 (diacylglycerol O-acyltransferase 1)
- APOA4 (apolipoprotein A4)
- DGAT2 (diacylglycerol O-acyltransferase 2)
- MOGAT3 (monoacylglycerol O-acyltransferase 3)
- APOA5 (apolipoprotein A5)
- CPT1B (carnitine palmitoyltransferase 1B)
- APOC3 (apolipoprotein C3)
- APOB (apolipoprotein B)
- PLB1 (phospholipase B1)
- MOGAT1 (monoacylglycerol O-acyltransferase 1)
- APOE (apolipoprotein E)
- PNLIP (pancreatic lipase)
- LIPF (lipase F, gastric type)
- APOA1 (apolipoprotein A1)
- SLC27A1 (solute carrier family 27 member 1)
- CPT1A (carnitine palmitoyltransferase 1A)
- LIPA (lipase A, lysosomal acid type)
- CD36 (CD36 molecule (CD36 blood group))
